Compound: VU0119498
Species: Homo sapiens
Database: Probes & Drugs

Targets (4):
- CHRM1 (cholinergic receptor muscarinic 1): allosteric modulator; biochemical pActivity 5.2; cellular pActivity 5.21
- CHRM3 (cholinergic receptor muscarinic 3): allosteric modulator; biochemical pActivity 5.2; cellular pActivity 5.2
- CHRM5 (cholinergic receptor muscarinic 5): allosteric modulator; biochemical pActivity 5.4; cellular pActivity 5.36
- REP: biochemical pActivity 6.13
